# Infiltrating macrophage, Heart

Organism: Mus musculus
Source: CellMarker 2.0
Tissue: Heart
Condition: normal

Marker genes (2):
- Ly6c2 (lymphocyte antigen 6 family memberC2): experiment (PMID 35222420)
- Plac8 (placenta-specific 8): experiment (PMID 35222420)

Papers: Single-Cell RNA Sequencing Identifies Intra-Graft Population Heterogeneity in Acute Heart Allograft Rejection in Mouse. Frontiers in immunology 2022 (PMID 35222420)
